Transcription factor: Sox2 (SRY (sex determining region Y)-box 2)
Species: Mus musculus
Database: TFLink, small-scale evidence

Targets (26):
- Atoh1 (atonal bHLH transcription factor 1): chromatin immunoprecipitation assay, inferred by curator [GTRD, TRRUST]; PMID 22340499, 29087512, 27924024
- Birc5 (baculoviral IAP repeat-containing 5): chromatin immunoprecipitation assay, inferred by curator [GTRD, TRRUST]; PMID 29087512, 27924024, 23301561
- Ccnd1 (cyclin D1): chromatin immunoprecipitation assay, inferred by curator [GTRD, TRRUST]; PMID 29087512, 27924024, 25482558
- Cdkn1b (cyclin dependent kinase inhibitor 1B): chromatin immunoprecipitation assay, inferred by curator [GTRD, TRRUST]; PMID 27924024, 29087512, 22855803
- Egfr (epidermal growth factor receptor): chromatin immunoprecipitation assay, inferred by curator [GTRD, TRRUST]; PMID 19882665, 29087512, 27924024
- Fgf4 (fibroblast growth factor 4): chromatin immunoprecipitation assay, inferred by curator [GTRD, TRRUST]; PMID 14988001, 27924024, 15349837, 29087512, 23939864, 7590241
- Gli3 (GLI-Kruppel family member GLI3): chromatin immunoprecipitation assay, inferred by curator [GTRD, TRRUST]; PMID 21532573, 29087512, 27924024
- Jag1 (jagged 1): chromatin immunoprecipitation assay, inferred by curator [GTRD, TRRUST]; PMID 21532573, 29087512, 27924024
- Lef1 (lymphoid enhancer binding factor 1): chromatin immunoprecipitation assay, inferred by curator [GTRD, TRRUST]; PMID 29087512, 27924024, 24487391
- Lefty1 (left right determination factor 1): chromatin immunoprecipitation assay, inferred by curator [GTRD, TRRUST]; PMID 16954384, 29087512, 27924024
- Ly6a (lymphocyte antigen 6 family member A): chromatin immunoprecipitation assay, inferred by curator [GTRD, TRRUST]; PMID 29087512, 27924024, 25210856
- Mycn (Mycn proto-oncogene, bHLH transcription factor): chromatin immunoprecipitation assay, inferred by curator [GTRD, TRRUST]; PMID 21532573, 29087512, 27924024
- Nanog (Nanog homeobox): chromatin immunoprecipitation assay, inferred by curator [GTRD, TRRUST]; PMID 22787153, 16541131, 15860457, 20872845, 22745796, 27924024 and 1 more
- Neurod1 (neurogenic differentiation 1): chromatin immunoprecipitation assay, inferred by curator [GTRD, TRRUST]; PMID 29087512, 27924024, 22513373
- Neurog1 (neurogenin 1): chromatin immunoprecipitation assay, inferred by curator [GTRD, TRRUST]; PMID 29087512, 23447599, 27924024, 22513373
- Nkx2-1 (NK2 homeobox 1): chromatin immunoprecipitation assay, inferred by curator [GTRD, TRRUST]; PMID 23444355, 29087512, 27924024
- Nr2e1 (nuclear receptor subfamily 2, group E, member 1): chromatin immunoprecipitation assay, inferred by curator [GTRD, TRRUST]; PMID 29087512, 27924024, 22194602
- Pou1f1 (POU domain, class 1, transcription factor 1): inferred by curator [TRRUST]; PMID 29087512, 22945632
- Pou5f1 (POU domain, class 5, transcription factor 1): chromatin immunoprecipitation assay, inferred by curator [GTRD, TRRUST]; PMID 15557334, 15988017, 18213644, 27924024, 29087512
- Sema6a (sema domain, transmembrane domain (TM), and cytoplasmic domain, (semaphorin) 6A): chromatin immunoprecipitation assay, inferred by curator [GTRD, TRRUST]; PMID 29087512, 27924024, 17671748
- Shh (sonic hedgehog signaling molecule): chromatin immunoprecipitation assay, inferred by curator [GTRD, TRRUST]; PMID 29087512, 27924024, 19734891
- Six3 (sine oculis-related homeobox 3): chromatin immunoprecipitation assay, inferred by curator [GTRD, TRRUST]; PMID 23792023, 29087512, 27924024
- Sox2 (SRY (sex determining region Y)-box 2): inferred by curator [TRRUST]; PMID 29087512, 15988017
- Utf1 (undifferentiated embryonic cell transcription factor 1): chromatin immunoprecipitation assay, inferred by curator [GTRD, TRRUST]; PMID 15923625, 29087512, 27924024, 10409735
- Zfp819 (zinc finger protein 819): chromatin immunoprecipitation assay, inferred by curator [GTRD, TRRUST]; inferred by curator [TRRUST]; PMID 29087512, 27924024, 23954693; inferred by curator [TRRUST]; chromatin immunoprecipitation assay, inferred by curator [GTRD, TRRUST]; PMID 29087512, 23954693, 27924024
- Zscan10 (zinc finger and SCAN domain containing 10): chromatin immunoprecipitation assay, inferred by curator [GTRD, TRRUST]; PMID 29087512, 17344211, 27924024
